Organism: Homo sapiens
Source: ChEA3 tissue library, prostate
Content: genes co-expressed with the factor in samples of this tissue

Co-expressed genes (300):
QRSL1P2, NRG3, RP11-241F15.1, MCHR2, OR7E115P, BANF1P2, EEF1GP4, SEMA3G, MXI1, RP11-348H3.4, CSMD1, ST7, SNX18P25, ZNF214, NCAM2, LUZP2, LINC00328-2P, ZNF730, VCX2, SNX18P10, AC092106.2, LRRN1, MEIG1, OR2G3, RP11-421K23.1,
CRACD, OR2T29, FRG1GP, SLC25A22, CTD-2218G20.1, SNX18P13, RP11-288C17.1, OR7E117P, VPS26AP1, ZNF723, OR2AG2, MANEA, OR2W5, RP11-570G20.1, SVIP, FREY1, AC104297.1, RP11-309P22.1, GVINP2, RPS24P14, OR2T5, GS1-124K5.7, MTCO3P42, KCNK18, RP1-102G20.2,
RP11-326C3.16, AC026185.1, RP11-1021O19.2, RP11-20E23.1, CALCP, AP001258.5, OR52J3, OR4G11P, RP11-170L9.1, SLC25A18P1, RP11-377K22.2, BECN2, AC090625.1, OR7E33P, FXYD6P2, RP11-959F10.4, ART1, RP4-562D20.2, FMO7P, OR5G1P, PTPRR, FSHB, OR52A5, RP11-146F11.2, SFTPA1,
RP11-244H18.4, RP11-293B7.1, METTL15P3, NMNAT1P2, RP11-467I20.5, SNRPCP14, ARL6IP1P3, FBXL17, HMGN1P30, OR52W1, IFIT6P, RP11-179H18.8, KRTAP5-1, VGLL4, HMGB4, OR14I1, MTCO1P48, ADAM30, AP006294.2, RPL36AP55, CCND2P1, RP11-666A1.4, TOMM22P5, SNX18P1Y, OR52J2P,
OR52I2, RP11-19N8.3, HMGN2P13, SLC22A6, PABPC5, RP3-452M16.1, SAR1AP3, BROX, BNIP3L, APOBEC4, PMS2, HSPD1P14, AMD1P1, SLC22A24, RPL34P22, RP11-182N22.7, OR5G5P, RPS3AP40, RP11-959F10.5, MTND6P14, RP11-51E20.1, RAG2, RP11-214N16.2, ZNF101P1, PPIAP23,
MTND1P34, SNRPGP5, RP11-807H22.5, RP11-338O1.3, BNIP3P33, MRPL35P2, SNRPGP19, LIPN, OR2AS1P, HSPD1P16, OCLN, RP11-330C7.4, MTND5P20, NODAL, OR2AT2P, OR2G6, C11orf40, DEFB108B, OR52K2, RPS20P5, RP11-707G14.8, RP11-809N8.6, AC079781.7, ALDH7A1P4, HNRNPA3P1,
EFNA3, KRT8P51, KCNA4, RP11-526K21.2, PTGES3P4, RP11-448N3.1, RP11-457D20.2, RP5-884C9.3, OR14K1, RP11-882I15.1, OR7E15P, PANK1, RPS12P18, IGKV1OR10-1, OR5P2, SEPTIN3, RP11-510N19.2, RP11-467L13.5, AP000438.4, RP11-536C10.26, HMGN2P32, CD46P1, AKR1B1P2, RP11-366L18.1, RPL22P11,
BNIP3, MTND3P22, GSTO3P, MTND1P27, RP11-50B3.1, RP11-263C24.3, RP4-635A23.4, OR51I1, RP11-248J23.7, TPT1P10, USP9YP21, TRMT112P6, RP11-119F7.3, FANCF, RP11-167N4.5, RP11-310E22.6, RP11-173M1.5, MTCO2P23, THNSL1, RP11-467I20.4, HSD3BP1, AL022345.11, RP11-613F22.7, TRAM1L1, OR52J1P,
RPS7P9, RBMXL2, TOP1P1, CLEC4G, KRTAP5-10, RP11-226L15.1, KLHL12, IGHV1OR15-6, OR2T35, THEM7P, ST13P20, RP11-293G6__B.8, FMO6P, RP11-241I20.1, MTCO3P39, CROCCP5, RP11-490D19.8, OSTCP5, RPS3AP30, AC098614.1, RP5-1092L12.2, RP11-549L6.2, RP11-160H12.3, OR5P1P, RP11-438N5.4,
SLC22A8, MME, CDH12, THAP12P1, HTR2C, RP11-208P4.1, RP11-312J18.3, PDHX, HNRNPFP1, FAM204BP, RP1-303A1.1, AIDA, ALDOC, GLRX3P2, RP11-114G11.3, CYCSP28, EDEM3, GPR26, RP11-640M9.4, CNN3P1, RP11-611O2.2, AP001187.11, SDAD1P1, DUSP8, RPS27P1,
RP11-193H5.7, H3P36, PSMC1P12, RP11-163O19.1, RP11-301M17.2, OR7E128P, SUMO1P3, FARSBP1, MROH9, NDUFA8P1, AC009237.10, SDHCP2, RP11-144G6.13, R3HDML, RAG1, RNFT1P2, RP11-5C23.4, GGPS1, BTBD8, RP11-697H9.5, OR11L1, PPIAP32, USP54, ZNF595, PPP1R1AP1,
PEX19, OR2G2, HNRNPA1P60, RP11-432I13.6, RP11-674I16.2, SLC1A2, OR10A5, OR52A4P, RP11-91P24.3, RPS15AP11, PCDHB8, RABL3, SEC14L1P1, THAP8, RAB42P1, ZNF736, TBPL1, C16orf96, CDC73, SFR1P1, LYPD8, KCNK13, RP4-635A23.3, OR52M1, RPL23AP22

Transcription factor: ZNF679 (zinc finger protein 679)
